ZNF334 (zinc finger protein 334)
Homo sapiens, ChEA3 tissue library, brain

Content: genes co-expressed with the factor in samples of this tissue

Co-expressed genes (300):
ACBD3, SEC14L1P1, SPICE1, DEFB122, SSX3, AC011816.1, DOK5, RPL35AP31, EYA2, ZNF548, RPL23AP58, SLC68A2P, ST18, HIGD1A, EBF2, RP11-640N20.9, IVNS1ABP, SNRK, ANKAR, TPRXL, AC093838.4, RP11-749H20.3, VEPH1, GTF2IP5, IGSF22,
GALNT14, ASGR2, RP11-2J18.1, CELA2A, BRIX1, GUSBP4, DOCK11P1, AK3P3, RP11-6L6.2, AC090154.1, TRAPPC3L, ACTL11P, ADAM28, SLC6A15, CHRFAM7A, ALOX15B, ASB4, USP9YP21, VIPAS39, TSC1, FAM90A12, ABCG1, SLC22A23, ZNF33B, RP11-341D18.2,
SNRPE, FCRL5, ACSM3, AACSP1, CPLX4, WDFY1, SACK1E, KARS1P3, KCTD18, NKAPP1, ANKDD1A, CASP14, RGR, SNX31, ZNF585B, PRSS55, RP4-635A23.4, CREB3L4, RP11-42O15.2, ACSM2B, FAM91A1, VNN3P, FRMD5, GAS2, FCRL3,
CHMP1B, UXS1, JAKMIP2, TMPRSS11B, FCRL6, TPCN2, PON3, CCDC169, SLC14A2, ZMYND8, USP16, RP11-382B18.3, AMOTL2, HTR7P1, CEP44, PCDHA9, PATE2, SLC26A8, CTCFL, ZNF134, RAX2, ZNF471, MAGI1, ZNF793, EOMES,
LAT2, WDR59, DROSHA, ZBTB20, IQCF3, KIR3DX1, CFP, TP53INP1, CCDC60, EFNB2, AOX2P, OPRM1, SULT2B1, PARP15, C5orf15, PES1P2, REXO1L1P, RP11-206L10.8, UGT1A1, MIER3, BCL2L2-PABPN1, MYOM3, CCDC28A, PLA2G5, PABPC1P11,
MYO6, ZFP64, CERK, ARL15, TCAF2, GCSAML, CTC-543D15.1, RP11-526D8.7, OLA1P3, ZNF638, RP11-15J10.8, RPL36P19, SREK1IP1, AC024560.3, A1CF, DDI2, ABCC6, POTEC, RP5-864K19.6, ZFP1, EIPR1, AC068044.1, FLRT3, LCOR, BCL11B,
STRBP, PNPLA5, ALDH8A1, CPN2, SPTLC3, PDE4DIPP4, KLRD1, RP11-454F8.2, MAB21L3, GFPT1, RSBN1, MTSS1, ZNF215, ZNF529, BAZ2B, TMEM212, HTN1, ASTN2, TAF4, RBBP6, NOTO, RPL7AP64, PDE9A, HSD17B2, TLE4,
TNFSF15, RP11-231P20.6, NFAM1, PHIP, TIGD1, SERPINA10, UVSSA, ZSCAN30, RDH16, FAM76A, SRR, FAM111B, RPA2P1, GBP4, CCDC125, TCF4, CNOT8, GRAMD4P3, KCNE4, RP13-198D9.4, EIF4E, ANKS1A, ASB7, ADAMTSL2, AC010287.1,
ALKBH3, RP11-108A14.2, CIMIP5, CD164, NXNL2, FRK, CYSLTR1, CCZ1, TPH2, CREB5, C1orf210, ASB3, SSX5, AUH, DHRS2, GALK2, ZNF852, TMEM33, DMTF1, CFAP69, CHP2, APOL4, LYN, MORC4, EMX1,
AL365202.1, THOC2, RP11-153M7.3, LDHAL6CP, EFHC1, AC008074.5, GLB1L3, CHD9, AC073055.2, SEMA6A, MCOLN3, SYNE2, AC083899.1, STX8P1, BMS1P1, CTD-2583A14.11, MGAT4EP, TBX4, SLC30A6, RPL29P25, AP002962.1, SLC25A5P4, NPM1P29, TFPI, SCML1,
ZNF286A, RPAP2, TRMT13, ARHGAP15, RAB2B, MARCKS, ZNF292, CDH17, LRRC25, CWC27, ZNF644, SLX4IP, FBXO6, WDR90, SLC6A16, SLC22A25, LECT2, AC073333.1, WDFY3, ALPK1, FCRL2, CNGB1, APOL6, RP11-478B9.3, DELEC1,
NREP, FBXO15, ANKRD10, TXK, ADAM3A, BNIP3L, ZNF160, EXOGP1, C1orf56, TAB1, FRA10AC1, LY9, ACSM2A, HTRA4, CSNK1A1, DNAH2, CHP1, GPR141, H4C16, CD96, IL21R, LHX1, RP11-1023L17.1, RP4-635E18.9, CTB-50L17.14
